Organism: Homo sapiens
Source: Harmonizome dataset GeneSigDB Published Gene Signatures
Set type: PubMedID
Association: gene-PubMedID associations by PubMedID of publication reporting gene signature
Measurement: association by data aggregation

Genes (88):
- ABCB1 (ATP binding cassette subfamily B member 1)
- ABCB4 (ATP binding cassette subfamily B member 4)
- ACADM (acyl-CoA dehydrogenase medium chain)
- ADA (adenosine deaminase)
- ADGRE5 (adhesion G protein-coupled receptor E5)
- ADRB2 (adrenoceptor beta 2)
- ALDH2 (aldehyde dehydrogenase 2 family member)
- APP (amyloid beta precursor protein)
- ATP5MC3 (ATP synthase membrane subunit c locus 3)
- ATP5MF (ATP synthase membrane subunit f)
- ATP5PF (ATP synthase peripheral stalk subunit F6)
- BARD1 (BRCA1 associated RING domain 1)
- BCL7A (BAF chromatin remodeling complex subunit BCL7A)
- BLMH (bleomycin hydrolase)
- BUB3 (BUB3 mitotic checkpoint protein)
- CAPN3 (calpain 3)
- CD200 (CD200 molecule)
- CD44 (CD44 molecule (IN blood group))
- CD55 (CD55 molecule (Cromer blood group))
- CD59 (CD59 molecule (CD59 blood group))
- CD74 (CD74 molecule)
- CDKN1A (cyclin dependent kinase inhibitor 1A)
- CELF2 (CUGBP Elav-like family member 2)
- CKAP5 (cytoskeleton associated protein 5)
- CLN3 (CLN3 lysosomal/endosomal transmembrane protein, battenin)
- CR1 (complement C3b/C4b receptor 1 (Knops blood group))
- CR2 (complement C3d receptor 2)
- DCK (deoxycytidine kinase)
- DCTD (dCMP deaminase)
- DHFR (dihydrofolate reductase)
- DMD (dystrophin)
- DNM2 (dynamin 2)
- DPYD (dihydropyrimidine dehydrogenase)
- DUT (deoxyuridine triphosphatase)
- ETFB (electron transfer flavoprotein subunit beta)
- EXT1 (exostosin glycosyltransferase 1)
- F13A1 (coagulation factor XIII A chain)
- FANCA (FA complementation group A)
- FAS (Fas cell surface death receptor)
- GPX1 (glutathione peroxidase 1)
- GRK6 (G protein-coupled receptor kinase 6)
- GSTP1 (glutathione S-transferase pi 1)
- HNRNPD (heterogeneous nuclear ribonucleoprotein D)
- HTR3A (5-hydroxytryptamine receptor 3A)
- ICAM2 (intercellular adhesion molecule 2)
- IFNAR2 (interferon alpha and beta receptor subunit 2)
- IFNGR1 (interferon gamma receptor 1)
- IL10RB (interleukin 10 receptor subunit beta)
- IL15 (interleukin 15)
- IL2RG (interleukin 2 receptor subunit gamma)
- IL4R (interleukin 4 receptor)
- IL6 (interleukin 6)
- IRAK1 (interleukin 1 receptor associated kinase 1)
- ITGA4 (integrin subunit alpha 4)
- LDLRAD4 (low density lipoprotein receptor class A domain containing 4)
- LIG1 (DNA ligase 1)
- LTBP1 (latent transforming growth factor beta binding protein 1)
- MAGED1 (MAGE family member D1)
- MAN2B1 (mannosidase alpha class 2B member 1)
- MGLL (monoglyceride lipase)
- MME (membrane metalloendopeptidase)
- MSH6 (mutS homolog 6)
- MXI1 (MAX interactor 1, dimerization protein)
- NDEL1 (nudE neurodevelopment protein 1 like 1)
- PARVB (parvin beta)
- PCBD1 (pterin-4 alpha-carbinolamine dehydratase 1)
- PECAM1 (platelet and endothelial cell adhesion molecule 1)
- PEX5 (peroxisomal biogenesis factor 5)
- PLEC (plectin)
- PMS2 (PMS1 homolog 2, mismatch repair system component)
- PPP1CA (protein phosphatase 1 catalytic subunit alpha)
- PRIM1 (DNA primase subunit 1)
- PTAFR (platelet activating factor receptor)
- PTS (6-pyruvoyltetrahydropterin synthase)
- RGS10 (regulator of G protein signaling 10)
- RPLP2 (ribosomal protein lateral stalk subunit P2)
- RPS6KA1 (ribosomal protein S6 kinase A1)
- RYK (receptor like tyrosine kinase)
- SELL (selectin L)
- SMARCB1 (SWI/SNF related BAF chromatin remodeling complex subunit B1)
- SMC4 (structural maintenance of chromosomes 4)
- SOD1 (superoxide dismutase 1)
- SOX9 (SRY-box transcription factor 9)
- TAGLN (transgelin)
- TGFBR2 (transforming growth factor beta receptor 2)
- TNRC6B (trinucleotide repeat containing adaptor 6B)
- U2AF1 (U2 small nuclear RNA auxiliary factor 1)
- ZWINT (ZW10 interacting kinetochore protein)

Set: 20460173-ImmPortCentroblastvsNaive
Study: PMID:20460173
Link: http://genesigdb.org/genesigdb/signaturedetail.jsp?signatureId=20460173-ImmPortCentroblastvsNaive
